Organism: Macaca mulatta
Source: Gene Ontology annotations
Aspect: biological process
Evidence codes: IBA biological aspect of ancestor; IEA electronic annotation; ISS sequence or structural similarity

Genes annotated directly (7):
- TGFB2 (transforming growth factor beta 2): involved in, ISS; IEA
- SLIT2 (slit guidance ligand 2): involved in, IEA; IBA
- OSGIN2 (oxidative stress induced growth inhibitor family member 2): involved in, IBA
- CGREF1: involved in, IBA
- CGRRF1: involved in, IBA
- OSGIN1 (oxidative stress induced growth inhibitor 1): involved in, IEA; IBA
- NME6 (NME/NM23 nucleoside diphosphate kinase 6): involved in, IBA; IEA

Genes annotated directly: involved in, IEA (67):
RB1, CYP27B1, DACT3, ACVRL1, SMAD3, CCDC85B, SOX17, STK11, PHB1, SESN1, PPT1, BCL6, DNAJB2, SMARCA2, FHL1, RTN4, CDKN2D, LOC720054, ADAM15, MINAR1, MT3, DCUN1D3, GJA1, MYL2, TSPYL2,
BMPR2, PTPRJ, ST7L, WT1, IP6K2, DCSTAMP, CCAR2, SFRP1, TCHP, RACK1, SLIT3, RERG, RBBP7, BMP10, PSRC1, DDX3X, MSX1, FRZB, CDKN2AIP, CCN3, SPHK2, CDKN1A, SH3BP4, CRLF3, GNG4,
CDKN2C, SFRP2, NAIF1, BRCA1, BST2, SMARCA4, SESN2, SMAD4, ENPP1, DCBLD2, CDKN1B, INHBA, ACVR1B, GDF2, HRG, PPP1R9B, HNF4A

Genes annotated directly: involved in, IEA; ISS (6):
- FBP1 (fructose-bisphosphatase 1)
- HYAL1 (hyaluronidase 1)
- HYAL2 (hyaluronidase 2)
- PML (PML nuclear body scaffold)
- TGFB1 (transforming growth factor beta 1)
- TP53 (tumor protein p53)

Further genes annotated to more specific terms (12):
CDHR2, DIP2B, EPHA7, LATS2, MAP2, OSTN, PTPRS, RTN4R, SEMA3G, STK3, ULK1, ULK2

GO term: negative regulation of cell growth
Any process that stops, prevents, or reduces the frequency, rate, extent or direction of cell growth.
Identifier: GO:0030308
Synonyms: down regulation of cell growth; down-regulation of cell growth; downregulation of cell growth
Parent terms: is a regulation of cell growth; is a negative regulation of growth; is a negative regulation of cellular process
Regulates: negatively regulates cell growth
Child terms with annotated genes: negative regulation of axon extension (7); negative regulation of collateral sprouting (4); negative regulation of cell growth involved in contact inhibition (3); negative regulation of dendrite extension (1)
